# regulation of synaptic membrane adhesion (GO:0099179)

Organism: Mus musculus
Source: miEAA, GO Annotations indirect mature

microRNAs (28):
mmu-miR-106b-5p, mmu-miR-10a-5p, mmu-miR-10b-5p, mmu-miR-1199-5p, mmu-miR-124-3p, mmu-miR-141-3p, mmu-miR-17-5p, mmu-miR-200b-3p, mmu-miR-200c-3p, mmu-miR-20a-5p, mmu-miR-223-3p, mmu-miR-3074-2-3p, mmu-miR-30e-5p, mmu-miR-324-3p, mmu-miR-329-3p, mmu-miR-34b-5p, mmu-miR-362-3p, mmu-miR-362-5p, mmu-miR-466f-3p, mmu-miR-466i-3p, mmu-miR-466q, mmu-miR-467f, mmu-miR-669c-3p, mmu-miR-694, mmu-miR-758-3p,
mmu-miR-8114, mmu-miR-883b-5p, mmu-miR-9-5p
